# PMC2657775__F6

Organism: Homo sapiens
Source: Harmonizome dataset PFOCR Pathway Figure Associations 2023
Set type: pathway

Enrichment of Wnt signaling pathway (Pathway Figure Optical Character Recognition, )

Genes (7):
PROC NLK APC ROCK2 SMAD4 CER1 WARS1

Study: PMC2657775
Link: https://pfocr.wikipathways.org/figures/PMC2657775__F6.html
